Gene set: GOBP_SMOOTH_MUSCLE_CONTRACTION
Species: Mus musculus
Database: MSigDB 2026.2.Mm, GO biological process
Description: smooth muscle contraction
Exact source: GO:0006939

Members (123):
Abat Acta2 Ada Adora2b Adra1a Adra2a Adra2b Adra2c Adrb1 Adrb2 Adrb3 Agt Apbb1 Apbb2 Arhgap42 Atp1a2 Atp2b1 Atp2b4 Bbs2 Bdkrb2 C3 Cacna1c Cacna1g Calca Calcrl
Cald1 Calhm5 Cav1 Cd38 Chrm2 Chrm3 Chrna3 Chrnb2 Chrnb4 Comp Cttn Dlg1 Dock4 Dock5 Drd1 Drd2 Edn1 Edn2 Edn3 Ednra Ednrb F2r Fam3a Fkbp1b Flt1
Gdnf Ghrl Ghsr Gper1 Grip2 Gucy1a1 Htr1d Htr2a Htr2b Htr7 Ins1 Ins2 Irag1 Itga2 Kcnma1 Kit Lck Map2k1 Mkks Myh11 Myl9 Mylk Myocd Neurog1 Nmu
Npnt Npy1r Oxgr1 Oxt Oxtr P2rx1 P2rx2 P2rx3 Pawr Pde4d Pla2g6 Prkg1 Prok2 Ptafr Ptger2 Ptger3 Ptger4 Ptgs1 Ptgs2 Rap1gds1 Rgs2 Rhoa Rock2 Scn11a Scnn1b
Setd3 Shc1 Slc8a1 Smpd3 Sod1 Sphk1 Spx Srf Sstr2 Stub1 Sulf1 Sulf2 Tacr1 Tacr2 Tacr3 Tbxa2r Tifab Tnni3 Tpcn2 Trpa1 Trpv1 Tshz3 Zdhhc21
